GO term: negative regulation of proteoglycan biosynthetic process
Species: Homo sapiens
Database: Gene Ontology annotations
Description: Any process that stops, prevents or reduces the frequency, rate or extent of the chemical reactions and pathways resulting in the formation of proteoglycans, any glycoprotein in which the carbohydrate units are glycosaminoglycans.
Identifier: GO:1902729
Synonyms: down regulation of proteoglycan anabolism; down regulation of proteoglycan biosynthesis; down regulation of proteoglycan biosynthetic process; down regulation of proteoglycan formation; down regulation of proteoglycan synthesis; down-regulation of proteoglycan anabolism
Parent terms: is a negative regulation of glycoprotein biosynthetic process
Regulates: negatively regulates proteoglycan biosynthetic process
Aspect: biological process
Evidence codes: IMP mutant phenotype; TAS traceable author statement

Genes annotated directly (2):
- FAM20B (FAM20B glycosaminoglycan xylosylkinase): involved in, TAS
- SLC2A10 (solute carrier family 2 member 10): acts upstream of or within, IMP (occurs in vascular associated smooth muscle cell; has input VCAN) PMID:16550171
